GO term: hydroxymethylglutaryl-CoA synthase activity
Species: Mus musculus
Database: Gene Ontology annotations
Description: Catalysis of the reaction: acetoacetyl-CoA + acetyl-CoA + H2O = (S)-3-hydroxy-3-methylglutaryl-CoA + CoA + H+.
Identifier: GO:0004421
Parent terms: is a acyltransferase activity, acyl groups converted into alkyl on transfer
Aspect: molecular function
Evidence codes: IBA biological aspect of ancestor; IDA direct assay; IEA electronic annotation; IMP mutant phenotype; ISO sequence orthology; ISS sequence or structural similarity

Genes annotated directly (2):
- Hmgcs1 (3-hydroxy-3-methylglutaryl-Coenzyme A synthase 1): enables, IMP (part of isopentenyl diphosphate biosynthetic process, mevalonate pathway) PMID:35671633; IMP (part of cholesterol biosynthetic process; part of isopentenyl diphosphate biosynthetic process, mevalonate pathway) PMID:35671633; IMP (part of isopentenyl diphosphate biosynthetic process, mevalonate pathway; part of geranylgeranyl diphosphate biosynthetic process) PMID:35671633; IEA; 3 more
- Hmgcs2 (3-hydroxy-3-methylglutaryl-Coenzyme A synthase 2): enables, IDA PMID:24315375; IEA; IBA; ISO
